# ZSCAN2 (zinc finger and SCAN domain containing 2)

Organism: Homo sapiens
Source: ChEA3 tissue library, muscle
Content: genes co-expressed with the factor in samples of this tissue

Co-expressed genes (299):
MAP3K9, DNMT3A, RASL10B, ACVR2B, GPRC5C, USP28, KIAA1958, NARF, ATP5F1A, GOLGA2P7, SNRPN, STOX2, GREB1, CCDC85C, KDM3B, GGA2, KDM2B, FZD3, JUP, TRIM24, DPY19L2P3, DPF3, PRXL2A, MPPED2, CHD7,
KLC4, AMHR2, KCNN2, ARID3B, UNC45B, UBE2O, HDAC5, ENTREP1, HDIP1, CAMSAP1, PANK1, ZNF74, PDLIM5, BCL7A, STRBP, IFNLR1, ST3GAL2, RNF150, WNT11, EFNA1, ABHD18, LNX2, GPI, ZNF496, YPEL2,
KLHDC8B, MYLK3, RCSD1, PRDX2, LAPTM4B, SMYD1, KDM4B, ZKSCAN2, IRGQ, DENND5B, HIC2, SNTA1, ATP5F1B, KCNMB4, ERBB4, HSDL1, BZW2, MDH1, RIMKLA, SLC25A3, FAM78A, NFYC, BACH2, ARHGAP42, PLEKHH1,
MYL3, HEY2, AMER1, MOAP1, PPP1CC, SKIDA1, SMAP1, NELFA, FRMD3, AFG3L2, ZBBX, MYCN, GBA2, ALPK2, SCMH1, PCYT1B, NXN, RCOR2, RBM38, JPH2, DIPK1B, AMT, HMGCLL1, RBM20, ASH2L,
ITGB1BP2, PATZ1, BEND5, PPP1R13B, ATP1B1, TMEM121B, PKP2, DNAJC18, H2BC21, CTNNA3, PDHA1, RDH13, MEX3A, EXTL3, STAP2, CCDC141, TET1, KIF21A, EPHX2, TNNI1, USP46, PRUNE1, MACROH2A2, CASZ1, MITF,
KLHDC3, TPM1, MKRN1, GCOM1, ST6GAL1, MAP2K4, AGO4, TARS3, CDC34, MGAT3, CGNL1, PICK1, ACSF2, GATA5, KRT8, CXADR, HOMER1, ARFGAP2, AXIN2, PRKCH, HID1, SPSB4, OPA3, ABTB2, NUDT4B,
NUDT4P2, RHOBTB2, PCCB, GCNT2, RILPL1, HMG20A, ISL1, HRC, CCDC160, FAHD2B, AS3MT, FAM169A, MYOM1, TSPAN18, DHODH, TMEM41A, RALGPS1, DLAT, PPP1R26, INPP5A, CLPX, DSC2, MAST1, OBSL1, TFDP2,
ACAD10, WDR86, QPRT, HK1, TBX20, THAP9, GRIP1, LRRC47, FASTKD1, FREM2, NGLY1, ANKMY2, VDAC2, LYSMD1, PCDHAC1, PTH1R, PRKCZ, FILIP1, ADARB2, PROX1, BAG6, CHMP4C, CRKL, CELF1, UBXN2A,
CIB2, ESRRG, KIF26A, DAB2IP, TNNC1, ZNF48, PANK4, CTNNBIP1, ARHGAP44, FRMD4B, HCN1, MAP3K1, BMP5, MATCAP2, PPP2R5A, RP11-849F2.7, CXXC4, ERMP1, RNF5, CHDH, IDH2, TMOD1, MVB12B, STARD10, RXRG,
SLC2A14, RABL6, ISOC1, MRS2, MAML3, MIEF2, TRIM71, R3HCC1, SELENOW, RRAGD, MADD, TMEM88, RHOT1, ZNF687, ASXL3, HSPB7, CS, ADD2, RTN4RL1, ZNF875, CCNB1IP1, GAB1, MRPL30, PHF21B, ECI1,
BCL9, C16orf96, ST3GAL6, SUOX, CACHD1, GPRASP3, GATA4, AFDN, PPP1R14C, TMEM120B, ZNF710, PARD3, APBB1, KIAA0319L, REPIN1, RASGRP3, PWWP3B, ACVR1B, SIPA1L2, RPUSD3, PRMT8, SSC4D, CBFA2T2, MEF2A, GFOD1,
SMYD2, SMARCD3, CDKN1B, DCAF11, FBXO21, PCCA, RAVER2, PLEKHG4B, SETDB1, CECR2, KLHL25, LMTK2, VANGL2, ZNF843, KLHL23, TTI2, ZBTB34, TGIF2, PTCD3, KCNJ5, TLCD4, MARK1, IGF2BP1, S1PR1
